# NONHSAG018128

Organism: Homo sapiens
Source: miEAA, NPInter precursor

microRNAs (2):
- hsa-mir-24-1
- hsa-mir-32
